Organism: Bos taurus
Source: Gene Ontology annotations
Aspect: molecular function
Evidence codes: IEA electronic annotation

Genes annotated directly (1):
- TBXA2R: enables, IEA

GO term: thromboxane receptor activity
Combining with a thromboxane (TXA) to initiate a change in cell activity.
Identifier: GO:0004960
Synonyms: TXA receptor activity
Parent terms: is a prostanoid receptor activity
Child terms with annotated genes: thromboxane A2 receptor activity (1)
